Set: T Helper Cell Undefined Human
Species: Homo sapiens
Database: Enrichr library CellMarker 2024
Set type: marker genes of a cell type
Resource: http://bio-bigdata.hrbmu.edu.cn/CellMarker/

Genes (28):
CCR3, CCR4, CCR5, CCR6, CD200, CD34, CD38, CD4, CD5, CD7, CXCR3, CXCR5, ENTPD1, FASLG, IL12RB1, IL18R1, IL2RA, IL6R, IL7R, IL9, ITGAE, KLRB1, MME, NT5E, PDCD1,
PTGDR2, SELL, SELP
